# DLX6 (distal-less homeobox 6)

Organism: Homo sapiens
Source: ChEA3 tissue library, brain
Content: genes co-expressed with the factor in samples of this tissue

Co-expressed genes (300):
SCGN DLX5 TCF12 CTD-3051L14.13 RP11-107G24.3 HAT1 SOX4 ETV1 MAP3K1 SNRPGP10 FAUP2 DLX2 DBI RP11-526I8.2 MOGAT2 CDCA7L SLC10A4 PLEKHH2 GAD1 RP11-742D12.1 NPY C3orf70 SNTG1 MRPL22P1 SP8
GPD1 HMGN2 DLX1 RPL18P10 LRRN3 AC006116.13 ZNF680P1 RND3 RPL7AP6 MARK2P10 NHSL1 AP002962.1 CTD-2151A2.2 BEST3 EYA4 KLHDC8A FABP7 ABCA1 RP11-848D3.4 FAM110B STMN1 RMI1 DELEC1 PGBD3 H2AZ1
RP11-643G16.3 TCF4 PROX1 SUMO2P8 OMD PTPRZ1 SALL3 AC002429.5 ANGPTL1 MRPS35P3 ARX THOC2 RHOJ CCDC88A IL4 HMGB1 SRGAP2B PCDHGA10 SEMA6D AK6 PFN2 RP11-252C24.2 DNAH11 IGDCC4 ETV5
CDCA7 SRSF3 DCX PARP15 SRGAP2C EIF1AY ELOVL2 C9orf152 ECI2 DPH6 DCLRE1C SLC35F1 CCND2 ENKUR METAP1D SOX6 LSM1P1 RBBP8 CAMK2D REXO1L1P RPL21P44 FANCI HTRA4 RP11-451O13.1 MTCO3P8
BRCA1 TMEM184A IDH1 ZNF644 CRB1 BROX CLDN20 AC005477.1 MMP8 SRSF6 EFCAB7 C6orf62 RDH16 EPCIP TECRL ROBO2 CHD9 ATOSA SNRPE STXBP4 REV3L HMGB3P13 WASF2 YWHAQP6 HNRNPA3P11
RFTN2 ANKRD10 OR14L1 RPL23AP67 COMMD3-BMI1 ZNF480 GLCCI1 DDIAS RP11-548K12.10 CCDC90B PHB1P19 FFAR2 DCAF13P3 MCOLN3 RRM1 NXNL2 MARVELD2 DYNLT1 SYNC ARID4A SLC25A39P2 NDC80 BTN3A2 SEL1L3 RBPJ
KAT6B ACTN4P2 ATAD5 EEF1B2P3 ZNF2 ZNF286B GAPDHP40 UBA6 CEP162 RBBP6 PCNA LDHAL6CP FLVCR1 RP11-592P9.3 ASB18 LIN52 MPPED2 CMC2 ZNF85 MMADHC IFT81 RPS26P30 FAM111B PAQR5 FANCL
AC067940.1 SEMA5A ZDHHC15 RP11-212F11.1 LIMA1 PSMA6 EFCAB3 MTAP ETAA1 GRIA4 AC011998.2 ADH4 RPL7AP61 DHX36 RPS15AP12 CBX3P3 ARHGEF26 TATDN1 S100PBP CTB-161M19.2 ZNF333 LARP4P CFTR ZNF564 ZNF345
DEFB108B RP11-153M7.3 RP11-460G11.2 SFT2D2 RP1-76C18.1 GSG1 SARNP MIR9-1HG TFPI OPN1SW RP11-293G6__B.8 RP3-393E18.3 RDX CEP152 TMTC3 CLEC4D KDM5A NANOGP2 KIF11 IQCF3 MT-CYB ZNF833P XRCC6P4 KLLN KIAA1586
WTAP PPP2R3C RIT1 RP1-69B13.2 ZNF93 SLC25A1P2 ZEB1 JMJD1C HAUS8 TOX3 CYSLTR2 SRP19 RP11-749H20.3 ESCO2 SYCP1 TRAPPC3L LRRC37A TP53INP1 RP11-467L19.8 RP11-354K4.1 SPATA6 PHLDA1 FRG2GP ALDH9A1 SMC4
BLM HOPX ACRV1 RP11-511B23.4 ADAMTS3 VNN3P LRRC52 PDE11A MSMO1 RP11-131K17.1 GDAP2 CTD-2568A17.1 NOL8 CYSLTR1 AC005559.3 ASB3 CDK1 RRAGD TRIB2 RP11-343H5.4 SMC2 PGBD4 SCIN RP11-68D16.2 OR7E162P
SNRPG NBPF10 RP11-226F19.1 CACNB2 SOX9 FAM111A BRCA2 TCF23 EYS MTND6P1 PTN RP11-471G13.5 SEM1 AC006366.3 RP11-1212A22.7 VN1R8P USP9YP17 ITGB8 MORF4L1 DNAJB7 MRGPRD RP11-638D14.1 ZNF493 SLC25A45 RAD51AP1
